# Tcf21

Organism: Mus musculus (genes given as human orthologs)
Source: Harmonizome dataset JASPAR Predicted Mouse Transcription Factor Targets 2025
Set type: transcription factor
Association: target gene-transcription factor associations predicted using known transcription factor binding site motifs
Measurement: association by computational motif search

transcription factor 21. TCF21 encodes a transcription factor of the basic helix-loop-helix family. The TCF21 product is mesoderm specific, and expressed in embryonic epicardium, mesenchyme-derived tissues of lung, gut, gonad, and both mesenchymal and glomerular epithelial cells in the kidney. Two transcript variants encoding the same protein have been found for this gene. [provided by RefSeq, Jul 2008] (NCBI Entrez Gene Database, 6943)

Genes (2500):
KRTAP4-3, KRTAP4-5, SYCP3, VN1R5, PRAMEF7, KRTAP4-1, ZNF34, KRTAP5-2, CDC5L, KRTAP10-11, PRL, KLK1, RBMY1D, OR5P2, KRTAP5-11, FBXW12, DEFA6, SPOP, MRGPRX1, MSANTD5, OAS1, GBP6, OR4C15, OR2AG2, SERPINA3,
KRTAP4-12, CWC22, KRTAP13-3, SSX4B, ZNF429, OR8K3, CD300LF, SRY, PRSS2, ALYREF, GZMB, OR5B3, CCL21, H2AL3, OR2T5, EIF1AY, LY6S, CD209, CLDN34, APOL3, OR5AN1, OR10A3, KRTAP29-1, OR2AK2, LEFTY1,
FPR2, RNASE3, OR8G5, SIRPB1, IFT70B, OR4B1, TPGS1, KLRB1, SERPINB9, RDH16, HSD3B1, TRIM5, CTAG1B, OR4E1, FAM9B, TAS2R14, CES2, LOC107987479, OR7E24, SENP2, DYNLT1, IL17F, CYP3A5, SLCO1A2, KRTAP16-1,
KLRC1, SLFN12L, MNDA, BUB1B-PAK6, NLRP4, ANG, H4C15, TAAR8, DSG1, ASDURF, MAGEA10, OR7A17, KRT33A, RAB18, CHIA, BCL11B, CLCNKA, GCNT7, GSDMC, VN1R4, REG1A, IFIT1B, SEMG2, MAGEB6, DHRS7,
ERVFRD-1, OR2H1, CD200R1, OR7G1, UNC93A, TRIM6-TRIM34, AOC1, TEX51, METAP2, CBR1, TMT1A, CYP4F12, SOAT2, MFAP1, OR4C45, DEFB130B, LDHD, TAS2R10, LILRB5, HAVCR1, SLC38A1, C4A, CHGA, CES1, CXCL3,
GSDMA, CLEC2D, OR11H4, OR2A1, ZNF780A, H2BC13, ERLIN2, OR5H15, OR52E6, SAMD7, OR5T2, B3GALT4, ANKRD37, GOLPH3L, FAM236B, JPT2, DSC3, ARTN, ACOT1, PCDHA4, OR4D10, STON2, IFNA7, PZP, OR8B12,
OR52R1, MYBPC1, NSG2, HAMP, ADAMTS4, NNT, REP15, CDPF1, REG4, RPLP2, CYP4F2, SERPINA1, FFAR2, CASP9, MTURN, GJA8, CEBPD, PLCB3, OR7G2, IFNL2, DNAAF3, ZNF845, COLEC11, SERPINB3, ALPP,
CCL27, SRMS, HMGCS2, DPP3, LMNTD1, ADRB3, GALNT18, SLC6A20, ZNF212, LRRC52, BHMT, OR1I1, PRPSAP1, PLSCR1, EFHC2, SSR2, OR14C36, PRKAR2A, PCDHB5, HMMR, NUDCD2, TAAR9, EXOSC9, ACOD1, NMD3,
SYNRG, ZCCHC12, HECA, CUL1, ZNF551, PKD2L2, IGFBP1, HRNR, ATP5MGL, SLC22A9, KLRK1, RNF103, LRRCC1, FAM177A1, ARL6IP5, TGIF2LY, HSF2, KBTBD11, SLITRK6, CELA3A, LOC102724652, CDCA8, MUC16, PLPP7, ARHGEF16,
MAPRE2, DPEP2, AUP1, DENND6A, PPT1, PGPEP1L, TLR9, FAIM, APH1B, TCTN3, HOXB8, DMTF1, SMIM13, TAF6L, OR4D2, CS, PRPF40B, AEBP1, POTEA, FAM124B, DTD1, MUC20, AWAT1, STMN4, TBC1D15,
S100A9, S100A2, IL36RN, OR5D18, MED22, SPO11, DYNLT5, BBOX1, GAL3ST3, CYP4F8, IFFO2, TMEM204, NUDT19, NUTF2, ITGA10, PAGR1, VPS72, SPACA4, ERCC5, RIPK2, ZNF724, CAPNS2, PHLDB3, PTPRA, CDK2AP1,
EDA2R, DDN, ADRM1, CYP2J2, TNIP2, OR14A2, VSTM5, BMX, GSTM1, PNKD, STK25, NAP1L5, ZNF260, SLC5A8, MED18, GLYCTK, EXOSC6, ADAT3, LZTS1, ZBED3, ARMCX1, SERPINB1, FAM89B, TGM5, ERH,
ZNF561, ZNF775, CD300C, ZNF233, NOTO, ADCK1, NAA30, AADACL4, FUT1, PPP3CA, CHRM5, ACD, OSBPL7, GSTP1, BMERB1, SMIM5, PYGM, SPIN2B, NPR2, AKR1B10, ERICH5, LDB3, MRPL30, DDX39A, CCN5,
FANK1, DACH1, KHDC1L, TMEM214, GSTA5, CCDC150, DNASE1L3, HDAC9, SGK3, CLCA4, MYH1, CABP4, ERICH4, SESN3, NALCN, CCL7, OR4K2, GRAMD1A, RASD1, H2AC4, RPE65, FAM3D, NFAM1, GCG, IL33R,
GABRR2, APOD, C1R, BRIP1, ITGB1BP2, TEKT5, USP43, CDK8, SLC16A5, RPS6KA5, KCNMB1, CEP44, ZNF750, ZC3H13, NAP1L1, CLTRN, BORCS5, DCTN5, PALB2, CARD6, ING3, POF1B, POLR2K, OR2B6, CRKL,
YWHAZ, PDZD2, NPS, ACTG2, AKNAD1, KRT80, OR1A2, CDC34, TADA2B, ENO1, KIAA2012, NFYC, UCHL3, SLC5A11, EVI5, NLRP9, DHRS4L2, PABPN1L, SMIM40, LTBP3, CRNN, OR4K15, GPR20, CHD6, DNAH3,
TULP2, KRT8, DNAJC1, ALG8, OR4C12, GSDME, ANXA9, FSHB, SH2D7, CCDC89, GNS, LIN28A, MRPS15, ZC3HAV1L, SHMT2, MCUR1, ZNF341, PTGDR2, MMP8, ANO3, ZBTB22, TAPBP, TTLL6, TRIM63, CCNI,
DMAC1, RPL35, GBP4, YIPF4, SYN1, ZNF582, RNF10, UBA2, TPTE, GPR15LG, LRRC25, OXT, OOSP1, EFCAB8, CIDEA, OR2A14, ANKRD65, MYT1, PDE6G, BPIFA3, DYNLRB2, TFAP4, SAPCD2, IDI2, ACVR2B,
TBX22, ADGRF5, ACTA2, DNAJB14, SND1, SLC6A18, IFIT3, FBP1, CIRBP, FBLIM1, TFEC, QRFPR, OR6B3, ZNF25, DPEP3, FGFR3, OR5V1, SLC37A2, SERPINB6, AHCY, EIF4A3, OR6C1, CXXC1, SDR42E1, CSGALNACT1,
TMPRSS4, SPATA31F1, SULT2A1, CLCA2, STK32A, LMOD1, RTL8C, GALP, CD180, SBSPON, CRAT, PAPPA2, FYTTD1, SLC39A5, CACUL1, SLC12A6, GNAT1, TMEM248, ASB10, KCNK5, GALNTL6, KLHDC7A, KLHDC1, TRPV1, KRTAP26-1,
P2RY2, C1QTNF1, UQCC3, IDI1, ZNF879, VWC2L, MIPEP, MTNR1B, SGO2, MUSK, FABP1, MICAL1, ENTPD8, EDF1, COX5B, MED17, LTB4R2, LNPEP, CLCN1, RCCD1, OR2T6, NDUFAF3, DLC1, ITGA2B, GJC2,
S100G, RCSD1, OR56A4, CACNG1, KCNG4, FUNDC2, OR8A1, GBGT1, SH2D6, ZNF519, STK39, SOAT1, USP48, PPP1R2C, FBXW10, STX7, RNF225, FBL, ACACB, STX11, CD36, OR9K2, SOD2, BRCC3, SMIM45,
FBF1, IRAK3, SIRT1, RPL7A, MRPL11, DIS3L2, PSME2, PTPMT1, RTN1, PRSS53, TMEM106C, LMTK3, PYCR1, SIGLEC15, ADGB, KBTBD12, OXSM, TRIM61, LRRC18, LRTM3, DCUN1D1, MPZ, THOC2, PHF11, GIMAP5,
CIMIP2A, ZFPM1, AMN, SLC16A12, AGTR1, ITM2B, KY, GPR52, PLLP, ZNF280B, FERMT1, SNAPC4, SMG9, CNKSR3, CA3, CAMK2G, ARMC5, TMEM215, LGI1, SRPK3, CTNNA2, GDNF, TBC1D9B, PVALB, DPT,
VDAC2, IL12A, CCR1, RNF222, AIDA, TARP, OR6C68, TSTD1, CD48, SCT, SCART1, CBY2, ZGLP1, SPATA6, JAK3, STK4, TRIML1, RRP7A, SARDH, ABCC10, SLC48A1, RABAC1, ZP4, IL25, MCM7,
RNASEH2A, SLC7A6OS, PRMT7, SEMA3A, ARMCX5-GPRASP2, UGT3A2, TAPBPL, LGALSL, SPINT4, GRAPL, XPNPEP1, OR10Q1, IL11RA, SS18L2, COLEC10, CAPN13, TMBIM4, CFAP107, FAM110D, PCDHB4, SLC9C1, PDYN, DNAJC5, PDE1A, BPNT1,
PLXNB3, UBE2QL1, OCSTAMP, SMPD1, MICA, DUSP19, NUP35, TAFAZZIN, TMEM255A, CSGALNACT2, CCDC179, RPL29, RBM20, NXN, SRRM3, MIS18A, NPPC, SEC16B, GNPDA1, WDR27, ADAMTSL2, IL31RA, NDUFB11, GSTT4, ACY3,
TTPAL, SLC6A13, MYO18B, PRPH2, TERB1, VCPKMT, FAM186A, IL4R, SPACA3, STX12, CRTAC1, LCMT2, TGIF1, NOL6, AGTRAP, CALML5, LMNTD2, DEFB4B, JAKMIP2, CSTA, PPP1R2B, ADAM20, DLX6, NLRP14, ST20-MTHFS,
MICU2, MYLK, MTFR1, OVCH2, OR3A1, PRKAR1A, GTSF1, TIMM17A, NATD1, SYTL1, LZTS2, TBC1D30, CA5B, APOBEC4, SNX11, LYSMD4, DSPP, NPLOC4, ATP8A2, OR10A2, DCDC2B, FAM110A, SVIP, ZNF23, CCNL2,
PCDH12, RNF14, TBC1D19, APCS, FGF16, ADAM21, RUVBL2, POLD4, VBP1, IKZF2, RAMP2, CCDC91, PGLS, CTNS, BUB1B, CCDC175, CCER2, MTERF4, RINL, OR8D1, ALDH1A1, OR8H3, CALHM1, VSNL1, LGALS12,
FSCB, KRT222, DMRTA1, SENP5, EVA1A, DNAJC10, SLC17A6, NECAP1, RAB34, LPIN1, RRP15, STRADA, CCIN, DNMT3B, PARVG, OAZ2, CRYM, ABHD1, SLC29A4, FAM111A, ANKRD61, FAM13C, CLIC5, WIPI1, TSPAN32,
FBXL22, WDR4, PRSS23, NPY5R, MRC1, CDH17, TGM1, NDC1, RGS18, GNPNAT1, MS4A6A, SPICP3, CRACR2B, TYRO3, ZKSCAN4, ANGPT4, CFAP298, FBXO8, B9D2, CNNM3, EPB42, LYPLA2, RADX, ALDH3A1, CTXN3,
OR5B12, MAGEB5, ACSF3, TSBP1, CINP, DCLRE1A, OVGP1, TAS2R3, EML6, CLPSL2, DUSP21, SPARC, RNF7, BDKRB2, SLC9C2, DNTT, GKN1, NTS, HBS1L, TMEM94, PJA1, TENT5B, RNF121, XNDC1N, TMED3,
PABPC4, SPINT2, LRRTM4, DUSP28, RGS2, TRIP11, OGFRL1, PIK3C2G, NEK10, AGTR2, H2AZ2, AGR2, OTUD6B, SWI5, ERAL1, NAA60, BAZ2A, HACE1, P2RY13, TRUB2, TNFSF8, NANOS1, ECHDC3, ARID4A, SFT2D1,
ATG12, CRIP3, SNRNP70, NXF2, TBC1D7, DNAH7, COG7, ELP4, S100A13, IMMP1L, FRAT1, TH, IL24, PHTF1, RNF185, GPR18, GOLGA8G, IFI44L, SIPA1L3, HEMGN, GPR22, SRCAP, IZUMO1R, ZDHHC13, SFTPD,
MED7, UCHL1, HAS3, PKD1L1, FREM3, CRB1, SCAMP2, WDFY1, TEX101, CALHM2, ABCB6, ATP6V1F, SLC16A8, CDK7, OR5P3, VPS33B, DOCK6, PTPRU, NR4A3, OTUD3, ZNF688, SLC19A1, MTMR14, HOXD13, RDH5,
GNE, NID2, CCRL2, SLC26A3, VWA5A, CBY3, MAPT, TM4SF5, KRTAP1-4, VSX2, TMEM63C, CAMLG, RUFY1, HAPLN4, SCEL, MPRIP, IL1R2, CTRB1, KCNIP2, MKS1, SNX32, STAC3, RPUSD3, GPR162, FILIP1L,
ZNF580, FOXD2, CALHM4, GTSF1L, SLAMF1, AKAP10, ISL1, DPH1, ZC2HC1B, TMEM109, P2RX6, CHLSN, HS1BP3, CKS1B, SLC25A24, IL5, TCN2, FYB2, CST8, SH2D4B, ATP5MK, KRT76, MORN5, EVA1C, LGSN,
EDARADD, CD86, FAM174A, CLEC12A, SLAIN1, SMARCA2, NINJ1, ATG3, NFKB2, ZBTB12, TMEM240, COPS3, GFAP, NPRL2, STK36, RNF25, ACADSB, TEX13B, ASS1, GBP2, PNLIPRP1, GRPEL1, PLVAP, TALDO1, IRGM,
KCNK6, ZNF2, ZNF395, PRKD2, CDH23, COL15A1, RRM2, CPNE4, CA5A, PTK6, BHLHA15, MINDY2, EPS8L2, TSC22D4, RUSF1, RGS5, LHFPL3, AAR2, IKZF5, STARD13, SEMA3E, EYA1, GZMA, TACC3, CRBN,
WDR76, KAT6A, EIF4EBP3, PISD, TMEM39B, ALDH4A1, PPDPF, KISS1, GPAM, CIMIP7, PIK3C2B, C1D, LHFPL1, RND2, FKBPL, GABRP, MYRFL, FGFBP3, IRF1, ADORA2B, ANKRD1, CNBD2, GGA2, SOX5, ITGAD,
GPR61, HTR5A, FCER1A, MYCT1, RNASE1, KGD4, SAT2, YARS2, THOP1, ZNF850, PRKAB2, IRS2, MTF2, CCL8, SHOC1, ARHGAP17, LUC7L, TECRL, ACTL6A, AGXT, SMIM29, AIFM2, THBS2, TEX46, CACNA2D4,
DPH6, TVP23A, EDNRB, TCL1B, TTR, KATNB1, DPP10, FAM167A, KSR1, PCDH10, MARCHF5, PEX11A, WDR93, MBNL2, IFT80, ST3GAL4, NTN4, CAPNS1, GNL3L, GPR17, JUN, SMCO3, DEPP1, SMIM20, NPSR1,
CD160, TRIM50, TLCD4, LMAN2L, MALL, GSTT2, KPLCE, NAV2, TRIM26, NPHS2, OSGEPL1, AP4E1, CDKN2C, GARIN2, TEX29, OR6Y1, IL22, UBL4B, OR56B2, CRISP3, ZSWIM1, PCLO, ENTPD4, MYOC, ZNF263,
RNF148, PRICKLE1, ARMC3, GTF2H3, EIF2B1, KLHL41, FAM90A19, SDCBP, MSS51, CHID1, SERINC5, THG1L, MKNK2, FADD, TRIM10, CEP41, SNRPA1, BCR, UBASH3B, IL36R, AXIN2, STAP1, F8, SPNS1, ALS2,
XIAP, NKG7, SERPINB13, RBKS, BABAM2, FAM240B, NAP1L2, AHDC1, PAPOLA, CIB3, OR1J1, PCDH8, MUC19, GPATCH4, ADGRG4, DUT, CEACAM18, EIF4G1, CTNNB1, ALDH7A1, IL36A, BZW2, TEX261, RELL2, ABCD2,
ACO1, RNASE7, GPATCH3, MMAB, EDA, CISD3, DTYMK, TFAP2C, KRT6C, NKX1-2, CPLX1, TSPO2, MAP4K5, OR9H1, TEPSIN, NDUFAF8, C2CD4D, CHIT1, ZC3H6, OR4D11, RAB44, RASGRF2, H2AB2, B3GALT2, SPINK6,
LYPLAL1, WBP1, KRABD3, SRI, CARHSP1, NRG4, SCRIB, RCAN3, CLPB, WDR20, PXMP2, HERC6, PGM2L1, FDFT1, PRAF2, MMP16, KCNMA1, ZNF319, SPOCK2, CD37, KPNA2, MAPKAP1, TNFRSF10D, HAUS5, OR4C5,
FBXO17, CTSO, OR8S1, SLC22A2, NGLY1, BCLAF3, IFT27, CNTN1, CORT, RPIA, WHRN, HMGA1, ACTR10, TMEM80, DEAF1, BRSK2, HRC, HGH1, DOK6, FAM229A, TSSK3, FASTKD1, S1PR4, NTRK3, GNG4,
SPAG11A, FZD4, CLRN1, LGALS1, NCCRP1, ALDH3B2, CAPN3, ZDHHC19, BTBD17, PDE8B, TLX1, NPM3, APBA1, ERCC3, SPDYE21, CREB3L3, PLAT, ARHGDIB, ZNF142, TRIM69, GPR62, ORAI2, ADCY5, EME2, MRPS34,
MMP19, SSC5D, CDHR2, LMOD2, SLC15A4, RECK, UCP3, MYOM3, LEP, ANKRD33, CERS4, C2CD4C, OMP, ANGPTL8, SATL1, CRYBB3, PDE4C, UBAC1, MRAP, ADH6, NUP42, HUS1B, ITGB1, VCAN, PLN,
U2AF1, ZNF217, TTLL1, PLEKHF1, PRPF18, CUL4B, FBXO40, OR4X2, ACE2, AAMDC, USP19, OR5AP2, SMAGP, ASTL, ABCC9, BLCAP, SYT15, AJM1, CCR5, PGRMC2, IMPG2, RSU1, ACOX3, TMEM218, MEIS1,
MOB4, BSPRY, FZD6, SLC36A3, PRLHR, SERPINA9, DIDO1, RRAGD, AVPR1B, SLC5A12, GDF15, PKD2L1, TTC22, KCNIP3, CT45A10, HARS1, IDO2, LVRN, PNLIP, CAPN8, LRRC74A, SPPL2A, AVPI1, TACO1, DAGLB,
ELOF1, NHLRC3, RXFP4, SLC23A1, KCNK9, HAUS2, LRRC57, VWA8, TMEM221, EGFL7, RUMY4, FEM1C, CHODL, PARVA, TRMU, IWS1, PRG2, FSTL3, GIPC2, SLA2, SPATA3, PRRT1B, MRPL40, AQP12B, N4BP2L2,
TONSL, ATAT1, STK16, GLB1L, MGST2, SMARCA1, GJB4, PPP2R2D, DKK4, HBE1, ASAH1, PRRT2, METRNL, BTN1A1, RHBDL1, SKIDA1, TUBGCP2, ADISSP, C1QTNF3, ELMOD1, MRPS7, HMGB3, TREM1, ASB9, OR52J3,
TSPEAR, SMPD2, PPIL6, MELTF, MTNR1A, CDHR5, CNGA1, NFXL1, PSMD11, MRPL16, G6PC1, SEMA4B, SNAPC3, OLA1, SLC30A6, ENTPD1, RNF138, ADPRS, SEC24D, SH3KBP1, HES7, MBLAC1, FANCM, CEL, CCDC170,
FASN, PPIH, PDK3, LY6E, NUDT11, DGAT2, PKN2, DUSP12, ABCA2, GPR176, NLRP2, PIPOX, NIPAL1, RNF113A, ERC2, LMO3, TMEM182, POU5F2, MECR, NKPD1, GAPDH, TEKT4, CHRNA10, THRAP3, MEGF11,
SLC6A16, MTMR1, HACL2, CUZD1, HECTD4, NCOA3, MAGEB2, ITGB8, MROH2B, ZNF277, DOCK4, MMP1, PLA2G3, NAP1L3, SUPT5H, VEGFD, CDK5RAP1, FMO4, ZNF329, DIAPH2, CAPN10, UPP1, MAB21L1, ABHD16A, PCSK9,
AREG, MYCN, NPM2, GPNMB, LAPTM5, SLC28A2, BLK, BCL2L13, MICAL2, DSN1, IHO1, SLC17A9, KRT79, INS, MYO5C, HJV, FBXO27, SLC1A6, TRMT13, HDAC11, PSPN, ESCO1, LYZL2, CHRNA5, HSPBAP1,
WBP2NL, GREP1, KLHL40, MRGPRE, ARHGAP39, BCL2A1, SYNC, TRIM60, CNOT3, HGD, TRIM39, LGALS3, PGAM2, NUDCD1, TLE7, RNPEPL1, STEAP4, PABIR2, IDH2, SGTA, MC3R, SGTB, NLN, MARCHF4, DCAF15,
HAUS7, PLP2, MST1R, SLC26A1, TPSG1, SERPINE3, TUBB4A, CALCOCO2, CCL28, ITGB3, SLC25A37, LIF, KIF19, TMEM185A, GRHL3, CLCN4, GAB2, RIBC2, SMC1B, STAT3, SNED1, VPS51, SLCO2B1, RARRES2, CTRL,
OR56B1, SPRYD4, OSBPL3, SNX8, SLC22A13, RFESD, AK9, MAP3K9, PCYOX1, LCN9, CLDN9, PTCRA, PIGQ, TNNI3, ELMOD2, MINDY4, MITD1, NFU1, MFNG, CELA2A, BBS10, PM20D1, DDX18, VAT1, LOC112694756,
DNPEP, NRROS, CMTM3, LUM, NPEPL1, STXBP5L, OBSCN, PRRT4, KCNQ4, SMIM44, MRI1, CCDC192, AMH, MRPS18A, RPP25L, DMWD, CHDH, IL17RB, EDDM3B, PLEKHN1, CHRND, CDK14, PACRGL, IER5L, PGF,
SV2A, SRBD1, SAMTOR, COX10, ZNF274, ZNF892, FNDC4, GPSM2, AZIN2, CECR2, SH3GL3, RAB37, RAPGEF5, CCDC157, SF3A1, ANKEF1, CCDC188, CHST4, PREB, CLEC4C, TPH2, ABCA8, HMGCL, FERD3L, PDE11A,
TUT1, WFIKKN1, SNCAIP, RIMS4, LRRC3C, WDR47, PABPC3, RPL36, ADRA2A, NUDT18, PARG, TIMM23B, FGF18, THUMPD3, COMP, NUP50, AKR1B1, ERLN, TWSG1, PRP4K, ARMH2, KCNA6, ARHGEF10L, RSAD2, PDHX,
PXDN, CATSPER1, ACSM2B, RGS4, ERICH3, REC114, QTRT2, MAP4K2, HSPA1B, RSPH9, DRD3, DENND1A, MAFB, TMEM59L, XKRX, SOX6, ANKRD13C, ERGIC2, TRIM62, GNAT3, CD27, ATF3, TMEM123, RBM24, SCN3A,
SH3BGRL, SLC24A5, ARPC5L, GOLT1A, MS4A7, TESK1, VRK1, SULT1E1, LY96, PI15, OR9Q1, RPS6KA6, DSCAML1, RBM42, ZUP1, FAM50B, MYCL, MPZL2, TGM6, KRT40, POGZ, GATM, COPZ1, POLD1, TPD52L2,
TLK2, LRRC55, FIGN, TNPO1, CHUK, SEMA3D, CD99L2, FABP9, FBLN5, TIMP4, MRO, SLC49A3, PRCD, CENPE, HEXIM1, LYN, TCP10L, YIPF7, SHISA4, IL10, LRTM1, DAW1, CARD14, ARHGEF19, PLBD1,
SBK1, TBC1D24, RAD51AP2, CALCOCO1, PTCHD3, SPAAR, SENP1, ARHGAP44, FXYD6-FXYD2, ACSL4, OR5M3, KRT16, RAB3IP, PTPN6, ADGRF1, ZRANB3, DEDD2, HSD11B1, EPHA6, MAMDC2, ENPP5, RETNLB, MASP2, CLDN20, HEPHL1,
PSMD4, ZNHIT3, TP53INP1, PKP3, GARIN3, RWDD1, YIPF5, OR4A16, DRC11, PMPCB, IDH3A, H2AC1, MT1X, RCAN1, BCL10, PHEX, IFI35, CEP85L, ACADVL, GTF2IRD2B, NPHP1, WAS, MMP9, APOBEC1, CYP4F22,
VGLL1, OR13H1, NEK3, ALOX12B, IRAK1BP1, DKC1, RNF186, CENPT, CXXC5, CCNB1, PATJ, ENDOU, SLC12A2, FN1, PRSS38, RAPGEF3, AQP4, UXS1, TOX4, LRRN4CL, EIF4A2, ANKRD53, MPP4, COL9A1, SLC10A2,
CYBB, WDR24, CFAP251, FBXL5, UTP20, TMEM150B, PCMTD2, TCTN1, ERMARD, DYNLT2, HEATR3, CCR5AS, TUBB, RPLP1, TM4SF4, DHRS2, CYCS, FPR1, GPR171, OR5T3, PAPOLB, BCLAF1, LHX4, CCR2, HOXC12,
RDX, POLN, HAUS3, DCAF1, DNAJC6, WASHC3, TAS2R41, OR5AL1, FRMPD2, VPS28, S100A1, DCTD, SEMA3C, PICK1, VNN1, STARD6, DNAAF10, GRAMD1C, HSFY1, NXT1, LPAR4, AKT2, TMEM156, SLC25A21, EIF2AK1,
OVOL3, SNX13, DDX59-AS1, PLCD4, MFSD1, TM7SF3, MED21, INCENP, PNN, OR8K5, ARFGEF3, SCRN1, EIF3D, MRPL44, OR1N1, ATG14, GLMN, XIRP2, SLC25A31, CMKLR1, CTAGE9, LSMEM1, ANXA1, CPA1, TET3,
FBXL2, SGMS1, PDIA2, DNAJC22, LRRC38, TMEM278, GABRA2, ZNF354A, DPY19L3, NPY4R2, ZFP37, LEKR1, PSMB1, TBP, RIPOR3, DOK3, OR4C11, NOSTRIN, DNAH2, PKHD1L1, OR5K4, ANKRD66, CEACAM20, CHAC1, NEUROD4,
FOXK1, ENG, SMIM7, PTCD3, NUMBL, ADAMTSL1, LOC107985101, UBAP1L, IL12RB2, PLA2G15, SH2D3C, MRPL9, SARS1, CDT1, KRT24, ZNF202, LYVE1, ACKR1, KCNE5, ZKSCAN2, SLC44A4, LRRFIP1, BFSP2, TXNRD1, CUEDC1,
PTPRM, CCDC39, TP73, PRELID1, TMEM45A, CAV3, STYXL2, LIX1L, BTN3A1, MUSTN1, MACROH2A1, NRK, AGBL3, NDUFAF5, ESF1, MPV17, DYTN, SESTD1, ANO7, TECPR2, MAEA, RAB23, PRAP1, ABHD16B, ARMC2,
ITLN1, NDUFV3, BIN2, FAM81B, ANKRD40, SCN3B, SNRNP25, RHOD, NXPE2, PYCARD, GPR21, IL20, DDIT3, BEND5, TAS2R1, MOK, LRIF1, STAB1, SALL4, TRIM67, NUDT15, GRAMD1B, SOBP, GOLGA1, RSKR,
TINF2, CABCOCO1, PGLYRP3, TTC23L, GFY, SEPTIN11, MYMK, VWA1, MUC13, PLXNA2, CD79B, MEOX1, GPAT2, CHRNA1, APBB1IP, RIOK3, GPX6, RDH8, NTAQ1, MYOM2, SPINK7, ASTE1, NEK11, LDLRAD3, NPHP4,
MAPK8IP2, CPHXL, TNFSF15, PYCR2, NT5M, IGFBP3, GKAP1, GALNS, TRAPPC2L, ATP7A, RSPH14, KLHL25, PEX19, EPRS1, SCUBE2, KCNN1, CA9, TMEM98, CHFR, CAVIN3, ZKSCAN8, NECTIN1, ZCCHC17, SNRNP40, AIG1,
UBQLNL, ASIC4, CKAP5, LIMS2, PYY, MYOG, TFB1M, MYLK4, GPBAR1, NPB, LYRM1, F13A1, PCP4, CIPC, SPSB3, MYL6B, ZBTB10, CYLD, MRPS5, NOD1, TMEM176A, CPA6, KCNS1, WTAP, CACNG3,
APRT, MYBPHL, SLC6A9, NHLRC2, USP25, GCNT1, FPGS, PRSS48, CMTM1, DNAJC17, ZFYVE19, KCNJ3, TMEM9, NCAPH2, LMF2, CAAP1, NINJ2, TEX44, ZMYND10, TMEFF2, LCMT1, ATP4A, CCDC71L, TRIM68, AMIGO1,
TBC1D8, PSMB11, DEFB123, PATE1, CAPZA3, SDCBP2, SMPD4, KCNK18, BCAS1, ADCY8, ZNF106, NDUFS5, CCDC149, RAB17, MRTFB, ADM2, IL6, MAST3, SHISA5, FOXN1, LRRC74B, SEPTIN6, PNLDC1, APOBEC2, SMIM14,
UBE2K, POLGARF, DUOXA1, CACNA1C, BIRC3, TMEM252, GPX8, PIKFYVE, COL6A5, RRAD, LAMB3, CYBRD1, MYH3, WDR44, EMB, SLC9A4, HS3ST1, KIF2B, KRT73, KCNF1, PPM1H, LRRTM3, UROC1, PRELID2, SLC35D2,
PHF8, CHEK1, DNM3, COASY, ANAPC15, NEFL, EP300, SLC26A6, PLA2G2A, DNAJC12, SYT5, SVOPL, IAPP, SIRAL2, CILP, PDXDC1, MPV17L, ANKLE1, ASNS, INAVA, UTP14C, SLCO6A1, CEP350, HNF1B, DCLRE1B,
AARS2, YPEL4, OR52L1, FMN1, LRRC46, HSP90B1, PHKG2, MED24, GRB7, PARP1, B3GNT8, ALDH3B1, H1-1, POU6F2, ELP6, FUZ, KCNRG, ALDH18A1, DRD2, OR51F1, NEUROD6, COXFA4L2, CCDC154, CDRT4, ZNF526,
AK1, ZNF648, MSH6, NPPB, SFT2D3, ADCK2, MS4A10, MAVS, ASB13, NEDD1, CKAP2, FLT4, COL4A2, COL4A1, GRPEL2, ROPN1L, LAD1, ALPK2, PIF1, ATG4B, LTK, SLC35A5, SPINK5, FRMD4B, LRRC43,
IL31, CYP39A1, SFTPA2, KMO, CYP8B1, GRAMD2A, IGFALS, OR2D2, PARD3B, STRN4, ORC4, FAT3, MRPS9, SOX15, HABP4, PRR7, MROH1, CRABP1, ARHGAP9, SOX1, FBXO47, PBX2, ADSS1, NDST4, F2RL3,
CD53, MLIP, ISCA1, CTSW, KCNN2, DNAL4, SRSF3, PLCB4, NRTN, HCAR3, XKR9, HERC4, ACTN4, NHERF1, SLC17A2, TNFRSF17, PTPDC1, SCAND3, PBLD, CUL9, TUBAL3, TRHDE, CISD1, PTPRC, MOB3B,
FA2H, HOXA1, GRB10, PFAS, EFHC1, CEP131, NFS1, ROMO1, SCGB3A2, RTEL1, RIPOR2, RNASE10, EPG5, C5AR2, MPG, ADCY10, ACTRT3, CACNA1D, AP3S1, HSF5, PRR32, OMG, ZNF644, HMGXB4, EIF6,
ADAR, WEE2, ELAC1, NLRP2B, LEO1, POLDIP3, PPM1D, ZP2, FETUB, OR5M11, HOXB9, TGM4, GARIN4, FATE1, ABCF1, CUBN, MSTO1, TMCO5A, RPL10L, SUGP2, ARMC6, MMEL1, FGF17, SCGB2A1, OR8B8,
LAMC2, ZSWIM2, HEMK2, CERKL, NEUROD1, SEPSECS, EPB41L3, XKR7, IFIH1, TEX22, JTB, ARID4B, LRCH3, DUS3L, LRRC69, CEBPE, TRAT1, MYOD1, MROH9, TRIM24, GUCA1B, OR2A25, ATP4B, IFNB1, CSPG5,
DDX60, TUBGCP5, RAB33B, LRIG2, ZFP82, FYCO1, GALR3, SUMF2, CLEC10A, TRIM45, CNOT7, XRN2, ZNF112, KDM3B, DNAJC9, CAPZB, CBR3, PHLDA1, ALX1, MRM1, SDHC, GSTM3, SLC13A3, ZRANB1, TCEAL6,
CIITA, RSL1D1, ANTXR2, OR52I1, ZFP2, RBP7, KCNK4, SERTM2, B3GAT3, S100A10, DPPA5, LSM2, RAET1E, RNF13, ATP1B3, ASH2L, HSD17B13, MAP3K12, IGIP, AGK, POLR1A, AMOTL1, MVK, LIN7C, GYPE,
JAKMIP3, NEK1, PCDHA2, MYH7, PTP4A1, OR56B4, TXNDC12, TANK, PSMB8, FJX1, FBXL12, NRDC, S100A5, MAP3K15, ADAM28, LRRC19, MUC6, SLC39A4, UQCC1, KTI12, MFSD11, OR6C6, TNNI1, TMEM266, DTWD1,
FAM227B, NAA15, OR4Q3, ITIH3, FUT4, PIGH, SCAF1, ACAD10, KCTD8, CD2AP, PDHA2, SLC34A3, PCSK2, TUBB2A, PCDHAC1, EXOC3L1, CLEC14A, EHHADH, GYG1, RNASE13, NUDT16, PREPL, MPP2, CCDC9B, BCAM,
CLCN3, AMT, HSPB2, TTC12, RSPH6A, CNFN, ATG4C, CAMKMT, PTH1R, BTLA, CCN6, DEPDC1B, MLXIPL, TTLL7, CLEC3B, DGKA, RPRML, PCDH18, FAM219B, DNHD1, KCNK16, PLEKHG1, MRPL20, PNPLA7, TIGD3,
PEDS1, NKAIN1, FAM184B, RNF166, GAA, GIMD1, ATP1B2, ARHGEF28, WDR25, GPRIN1, TMED4, TCF7L2, NFX1, ZNF226, SMAD3, GPR119, TBPL2, POLL, DPCD, H2BC18, BRMS1L, MED10, P4HA2, NAGLU, VPS16,
BSND, SMIM46, ACTRT2, CEACAM21, ZNF558, LCP2, MROH6, ZNF511, JMJD6, SRP68, METTL23, GRIN2D, OTULINL, PRRX2, TBCA, TMEM129, TGFB1, HES3, WNT10A, LAPTM4B, PPP1R17, AVPR1A, CHAF1B, POMT1, ZNF566,
KCNIP1, SHFL, SCIMP, EFCAB12, PABPN1, RASSF3, SAP18, FAM240A, TMEM232, HDGFL1, A4GALT, TIMCC, MAPK11, IL13, TMEM53, ARMH1, BCS1L, PTPN7, NDUFB10, ADAMDEC1, B4GALNT2, SPSB4, PCK1, SRP9, CYP26A1

Link: https://ncbi.nlm.nih.gov/gene/21412
